Organism: Homo sapiens
Source: Harmonizome dataset DisGeNET Gene-Phenotype Associations
Set type: phenotype
Association: gene-phenotype associations curated from genetic association studies
Measurement: genetic association by data aggregation from genome-wide association and other genetic association studies

Genes (8):
C9orf72, MAPT, CHMP2B, GRN, TREM2, LEP, TMEM106B, PSEN1

Gene list: Visual Agnosia
An agnosia that is a loss of the ability to visually recognize objects. (Human Disease Ontology, DOID_0060155)
Link: https://www.disgenet.org/browser/0/1/0/C0234502
